synaptic transmission variant
Caenorhabditis elegans, WormBase phenotype annotations

Any variation in the process of communication across a synapse between a neuron and a target cell (neuron, muscle, or secretory cell) compared to control animals.

Identifier: WBPhenotype:0000584
Synonyms: synaptic input variant; synaptic output variant
Parent terms: is a transmission of nerve impulse variant
Child terms with annotated genes: GABA synaptic transmission variant (9); acetylcholine synaptic transmission variant (10); neuronal synaptic transmission variant (1); neuromuscular synaptic transmission variant (4); presynaptic region physiology variant (31)

Genes whose perturbation gives this phenotype (1):
- eat-2 (Neuronal acetylcholine receptor subunit eat-2): (allele) WB:WBVar00000014

Further genes annotated to more specific terms (52):
unc-55, try-15, syg-2, irx-1, mig-10, lev-10, plr-1, unc-10, unc-40, lev-1, dyci-1, cdh-4, goa-1, unc-26, snn-1, lev-8, unc-38, egl-21, nra-2, abi-1, dbl-1, unc-104, npr-1, dhc-1, sek-1,
slo-2, T10A3.2, acr-16, eat-18, tba-1, pdhk-2, casy-1, pxf-1, rab-3, snb-1, unc-57, acr-2, syd-2, ced-5, T10A3.5, avr-15, unc-47, unc-13, eat-6, cla-1, unc-5, unc-43, uncp-18, syd-9, emb-27,
ced-10, snt-1
